pre-snoRNP complex
Bos taurus, Gene Ontology annotations

A ribonucleoprotein complex that contains a precursor small nucleolar RNA (pre-snoRNA) and associated proteins, and forms during small nucleolar ribonucleoprotein complex (snoRNP) assembly. Pre-snoRNP complexes may contain proteins not found in the corresponding mature snoRNP complexes.

Identifier: GO:0070761
Synonyms: pre-small nucleolar ribonucleoprotein complex
Parent terms: is a ribonucleoprotein complex
Aspect: cellular component
Evidence codes: IBA biological aspect of ancestor; IEA electronic annotation

Genes annotated directly (1):
- ZNHIT3 (zinc finger HIT-type containing 3): part of, IBA

Genes annotated directly: part of, IEA (5):
- NOP56 (NOP56 ribonucleoprotein)
- NOP58 (NOP58 ribonucleoprotein)
- NUFIP1 (nuclear FMR1 interacting protein 1)
- PIH1D1 (PIH1 domain containing 1)
- TAF9 (TATA-box binding protein associated factor 9)
